FANCC (Homo sapiens): relations recorded in curated interaction databases

FANCC interacts with ALDH3A2 (IntAct/BioGRID) [PMID 34591612]; APC (IntAct/BioGRID) [PMID 24412244]; AZIN1 (BioGRID) [PMID 14499622]; BMPR1A (IntAct/BioGRID) [PMID 24412244]; BRCA1 (IntAct/BioGRID) [PMID 29656893]; BUB1 (IntAct/BioGRID) [PMID 24412244]; CAPN1 (BioGRID) [PMID 20518497]; CAPN10 (IntAct/BioGRID) [PMID 21988832]; CCNA2 (BioGRID) [PMID 24676280]; CCND1 (IntAct/BioGRID) [PMID 24412244]; CDK1 (IntAct/BioGRID/HPRD) [PMID 9242535, 14499622, 15082718]; CENPS (BioGRID) [PMID 20347428]; CENPX (BioGRID) [PMID 20347428]; COL1A1 (IntAct/BioGRID) [PMID 34591612]; COL1A2 (IntAct/BioGRID) [PMID 34591612]; CTBP1 (BioGRID) [PMID 23303816, 24469828, 24676280, 36688959]; CTNNB1 (BioGRID) [PMID 22653977, 24469828]; DLC1 (IntAct/BioGRID) [PMID 24412244]; DNAJB1 (BioGRID/HPRD) [PMID 11500375]; DNAJC5 (IntAct/BioGRID) [PMID 29997244]; EBLN2 (BioGRID) [PMID 17353931]; EGFR (IntAct/BioGRID) [PMID 24412244]; EIF2AK2 (BioGRID) [PMID 12397061, 15299030]; FAAP100 (BioGRID) [PMID 22343915, 27986371]; FAAP20 (IntAct/DIP/BioGRID) [PMID 22266823, 22343915].
FANCC interacts with FANCA (IntAct/DIP/BioGRID/HPRD) [PMID 9398857, 9742112, 9789045, 10210316, 10373536, 10551855 and 28 more]; FANCB (BioGRID) [PMID 27986371, 33961781]; FANCD2 (BioGRID/HPRD) [PMID 11751423, 16127171, 23303816]; FANCE (BIND/IntAct/DIP/BioGRID/HPRD) [PMID 11157805, 12093742, 12239156, 12649160, 14625294, 15082718 and 11 more]; FANCF (BioGRID/HPRD) [PMID 11063725, 12239156, 15082718, 15262960, 16720839, 17082180 and 4 more]; FANCG (IntAct/BioGRID/HPRD) [PMID 10373536, 11438206, 11750104, 12239156, 15082718, 15299017 and 5 more]; FANCL (BioGRID) [PMID 16720839, 18550849, 27986371]; FANCM (IntAct/BioGRID) [PMID 16116422, 17289582, 20347428, 24699063]; FBXW7 (IntAct/BioGRID) [PMID 24412244]; GABARAP (BioGRID) [PMID 27133164]; GABARAPL2 (BioGRID) [PMID 27133164]; GSTP1 (BioGRID/HPRD) [PMID 11433346, 14499622]; HES1 (BioGRID) [PMID 18550849]; HNRNPCL2 (IntAct/BioGRID) [PMID 30021884]; HSP90AA1 (BioGRID) [PMID 14499622]; HSP90B1 (BIND/IntAct/BioGRID/HPRD) [PMID 9596688, 14499622, 15082718]; HSPA1A (BioGRID/HPRD) [PMID 11500375, 12397061, 14499622]; HSPA1B (BioGRID/HPRD) [PMID 11500375, 12397061, 14499622]; HSPA4 (BioGRID) [PMID 11500375, 15299030]; HSPA7 (BioGRID) [PMID 12397061, 14499622]; HSPA8 (BioGRID) [PMID 11500375, 14499622]; IK (BioGRID) [PMID 14499622]; KRAS (IntAct/BioGRID) [PMID 24412244]; KRT1 (BioGRID) [PMID 14499622]; MAP1LC3A (BioGRID) [PMID 27133164].
FANCC interacts with MEOX2 (BioGRID) [PMID 26871637]; MLH3 (IntAct/BioGRID) [PMID 24412244]; MT-ATP6 (BioGRID) [PMID 14499622]; MUTYH (IntAct/BioGRID) [PMID 24412244]; NOTCH1 (BioGRID) [PMID 19321451]; NPM1 (BioGRID) [PMID 20864535]; NRAS (IntAct/BioGRID) [PMID 24412244]; OCIAD1 (BioGRID) [PMID 33961781]; OMA1 (BioGRID) [PMID 33961781]; PDCD11 (BioGRID) [PMID 33961781]; PDGFRL (IntAct/BioGRID) [PMID 24412244]; PIK3CA (IntAct/BioGRID) [PMID 24412244]; PMS2 (IntAct/BioGRID) [PMID 24412244]; POR (BioGRID) [PMID 9787138]; PRDX3 (BioGRID) [PMID 24676280]; PRKN (BioGRID) [PMID 27133164]; PRPF31 (BioGRID) [PMID 24676280]; PTPN12 (IntAct/BioGRID) [PMID 24412244]; PTPRJ (IntAct/BioGRID) [PMID 24412244]; RARA (BioGRID) [PMID 20864535]; RB1 (IntAct/BioGRID) [PMID 24412244]; RPL18 (BioGRID) [PMID 14499622]; RPS3A (BioGRID) [PMID 14499622]; SLTM (BioGRID) [PMID 33961781]; SMAD4 (IntAct/BioGRID) [PMID 24412244].
FANCC interacts with SPATS2L (BioGRID) [PMID 33961781]; SPTA1 (BioGRID/HPRD) [PMID 10551855, 16889989]; SPTAN1 (IntAct/BioGRID/HPRD) [PMID 10551855, 11401546, 19102630]; SRC (IntAct/BioGRID) [PMID 24412244]; STAT1 (BioGRID/HPRD) [PMID 10848598, 11520787, 14499622]; STMN1 (BioGRID) [PMID 26466335]; STMN2 (BioGRID) [PMID 24676280, 26466335]; TCERG1 (BioGRID) [PMID 14499622]; TGFBR2 (IntAct/BioGRID) [PMID 24412244]; TMEM43 (BioGRID) [PMID 33961781]; UNC5A (BioGRID) [PMID 24676280]; USP14 (BioGRID) [PMID 14499622]; ZBTB32 (BioGRID/HPRD) [PMID 10572087, 11986317, 14499622].
FANCC is in a complex with BLM (CORUM) [PMID 12724401, 12973351]; FAAP100 (IntAct/CORUM) [PMID 12724401, 14681455, 15502827, 17396147, 19965384, 22343915 and 3 more]; FAAP20 (IntAct) [PMID 14681455, 19965384, 22343915, 24773018, 24910428, 31666700]; FAAP24 (CORUM) [PMID 17396147]; FANCA (IntAct/CORUM) [PMID 12093742, 12724401, 12973351, 14681455, 15082718, 15502827 and 8 more]; FANCB (IntAct/CORUM) [PMID 12724401, 14681455, 15502827, 16116422, 16116434, 17396147 and 5 more]; FANCE (IntAct/CORUM) [PMID 12093742, 12724401, 12973351, 14681455, 15082718, 15502827 and 8 more]; FANCF (IntAct/CORUM) [PMID 12093742, 12724401, 12973351, 14681455, 15082718, 15502827 and 8 more]; FANCG (IntAct/CORUM) [PMID 12093742, 12724401, 12973351, 14681455, 15082718, 15502827 and 8 more]; FANCL (IntAct/CORUM) [PMID 12724401, 12973351, 14681455, 15502827, 16116422, 17396147 and 5 more]; FANCM (CORUM) [PMID 15502827, 16116422, 16116434, 17396147]; MLH1 (CORUM) [PMID 12724401]; RMI1 (CORUM) [PMID 12724401]; RPA1 (CORUM) [PMID 12724401, 12973351]; RPA2 (CORUM) [PMID 12724401, 12973351]; RPA3 (CORUM) [PMID 12724401, 12973351]; TOP3A (CORUM) [PMID 12724401, 12973351].